Set: Pheochromocytoma-islet cell tumor syndrome
Species: Homo sapiens
Database: Enrichr library Rare Diseases AutoRIF Gene Lists
Set type: genes associated with a disease
Resource: https://amp.pharm.mssm.edu/geneshot/

Genes (100):
ALK, AMH, APC, ASXL1, ATM, ATRX, BAP1, BAX, BCL2, BCR, BLM, BRAF, BRCA1, BRCA2, CARS1, CASP3, CCL2, CD14, CD163, CD19, CD34, CD38, CD4, CD68, CDKN1A,
CDKN2A, CRP, CXCR4, CYP19A1, DICER1, DROSHA, EGFR, EPCAM, EZH2, FAP, FAS, FH, FLCN, FLT3, FOXP3, GAN, GATA2, HP, ICAM1, IDH1, IL10, IL17C, IL1B, IL6, ITCH,
JAK2, KIT, KRAS, MDM2, MEN1, MLH1, MSH2, MSH6, MTOR, MYC, MYD88, NBN, NF1, NF2, NODAL, NRAS, NRM, PDCD1, PDGFRA, PDGFRB, PMS2, POLE, POMC, PTCH1, PTEN,
PTGS2, PTPN11, RAC1, REN, RET, RHO, RUNX1, SCT, SDHB, SHH, SMO, SRC, STAT3, STK11, TG, TGFB1, TLE5, TLR4, TNF, TP53, TSC1, TSC2, VHL, WRN, WT1
